Organism: Homo sapiens
Source: DISEASES (Jensen lab), knowledge channel; confidence from 1 to 5

Genes annotated directly (3):
- PKD1 (polycystin 1, transient receptor potential channel interacting): confidence 5, MedlinePlus
- PKD2 (polycystin 2, transient receptor potential cation channel): confidence 5, MedlinePlus
- PKHD1 (PKHD1 ciliary IPT domain containing fibrocystin/polyductin): confidence 5, MedlinePlus

Term: polycystic kidney disease
A cystic kidney disease that is characterized by the growth of fluid-filled cysts in the kidneys that reduces kidney function and may lead to kidney failure.
Identifier: DOID:0080322
Synonyms: polycystic kidney; polycystic kidney diseases; polycystic kidneys; polycystic renal disease; polycystic renal diseases
Parent terms: is a cystic kidney disease; is a Multiple Abnormalities
